Organism: Homo sapiens
Source: Enrichr library Rummagene signatures
Set type: gene sets mined from supplementary tables of open-access papers
Resource: https://rummagene.com/

Labelled down (48):
KDM2A MKNK2 NADK NCAPD2 NCOA2 NDST1 NOM1 OTUD7B PABPC4 POLD1 POLR2H PPRC1 PRKDC PTDSS2 PTK2B RNPEPL1 RPIA RPS2 RPS6KA4 RPS6KB2 SAMHD1 SARS2 SCRIB SH3BP5L SPRY1
STX5 SYVN1 TAF1D TAF8 TBC1D13 TBCD TICAM1 TP53INP1 TRIB2 TRIM36 TTC38 U2AF2 VARS2 VHL WDR13 WIPI2 ZBTB16 ZBTB7A ZFAND3 ZNF362 ZNF598 ZNF664 ZNF768

Gene set: PMC6547541-13059 2019 1713 MOESM2 ESM.xlsx-Clo DN-Unnamed 42
Study: PMC6547541
